Organism: Rattus norvegicus
Source: miEAA, GO Annotations indirect mature

microRNAs (2):
rno-miR-7a-5p rno-miR-7b

microRNA set: nuclear replication fork (GO:0043596)
